Organism: Homo sapiens
Source: miEAA, miRTarBase mature

microRNAs (1):
hsa-miR-486-3p

microRNA set: ECM1
